Organism: Homo sapiens
Source: ChEA3 tissue library, liver
Content: genes co-expressed with the factor in samples of this tissue

Co-expressed genes (300):
HMGA1, COTL1, CHCHD3P2, CACNG6, GPRC5A, ARHGAP23, CTB-60B18.17, OR1J2, DAPK1, FGF2, RP11-885L14.1, IFNWP19, CTB-60B18.15, ECEL1P2, LIMK1, OR1Q1, RP11-989E6.13, NCEH1, SHC3, F3, ACTN4, RP11-365P13.6, SERPINB2, CLIP4, PLAU,
PSMD2, AC009237.16, OR1J4, GALNT3, CTB-60B18.6, PKM, ITGA2, GJC2, TRHDE, MYOF, SLC35F2, AC009237.17, AC009238.7, CCND1, IFNA8, BNIP3P3, RP11-10E6.1, VGLL1, VPS37B, REEP3, XXBAC-BPG248L24.10, E2F7, RP11-529A4.4, ECEL1P1, HMGA2,
AMIGO2, CST6, AXL, HBEGF, AC009238.8, TCF3, TNFRSF21, S100A2, INA, PRDM8, IFNWP2, CDCA5, TM4SF1, NIPAL4, LIPH, RGS20, RPS6KA4, C10orf55, MYH15, NIBAN2, SH2D5, MARCHF4, FOXL1, NTF6A, PADI1,
CEACAMP11, FOXD1, AL022397.1, AC009237.11, ACTN1, CBARP, MYH16, OR7E62P, CD44, WNT7B, PRSS41, KPNA4, EEF1A1, EPHA2, PLEKHB2, ZNF114, USP17L14P, LMNA, AK5, CAPN1, LRRN1, MAL2, DRAP1, EEF1G, LRP12,
ARL14EPL, MAP7D1, SFRP1, CAMK2G, EPHB2, YWHAG, CALU, EZR, WWTR1, EIF4H, FOXF1, FMN2, ECT2, GSDMC, ITGA3, TWIST2, LPAR1, AMOTL2, APCDD1L, PLAUR, SEMA7A, SCRN1, RPSAP8, HMGA1P1, CLSTN1,
LCE2A, CDCP1, CAMK1G, LGALS1, OSBPL3, ANO4, RP11-598D12.4, CCDC85B, HMGN2P31, IL11, TPM4, CHST3, TAGLN3, GPR176, CICP19, KRABD1, FJX1, WNT10A, KCND2, UBASH3B, EPHX4, AC009237.2, IFNE, ARSH, VEGFC,
ZBTB2, RP11-1166P10.1, RRAD, IL2RA, CCN3, CORO2B, KIRREL1, YKT6, COL8A1, UQCRFS1P2, TRIM62, CFL1, TRPA1, SMAD3, NIPAL3, RP11-114H23.3, QRFP, ENO1, AP2M1, ABCC1, VCL, MYLKP1, ADAM9, TIMP2, CHPF2,
ICMT, EVPL, RP11-404P21.8, GREM1, ACTR3P2, XXBAC-BPG170G13.31, GJA3, PTGER4P2, CAVIN3, TSC22D4, PNMA1, FZD2, NT5E, PLEKHN1, ULBP3, LINC00431, KHSRPP1, TRERF1, TUBB, PEA15, NCS1, TBX2, CNIH2, NETO2, CEACAMP8,
NPPC, TMEM158, RPL41P2, CDR2L, AC069513.1, CHN1, PLXNA1, AC114776.1, WLS, TACSTD2, ABCF2, RP11-73M18.2, EHD1, TGFA, ITPRID2, HMGN2P3, GS1-184P14.2, FTH1, HERC4, IGF2BP3, SCN5A, DKK3, PRKCI, MSANTD3, SLC10A3,
TMEM35A, NCDN, BICD2, ITGB1, PLCB3, C6orf132, NTN4, AFAP1, RP11-515E23.1, MICB, SLC6A15, MAP1A, SZRD1, CGB2, DPF1, RGMB, TNFRSF11B, MLLT10P2, TGFB1I1, NCCRP1, GNA12, OR7E99P, EDIL3, TSPAN14, KRT7,
HMGN2P6, AF146191.6, RBMS2, TPM2, HRH1, PRR11, AGRN, FAM3C2P, ITPR3, TK1, HIC1, PPM1AP1, PGM2L1, SLC66A1LP, MME, NHSL3, SNPH, TOR4A, GLI2, GNB1, PIANP, FNDC11, ZYX, MGAT5B, BARX2,
DCTN1, TPBG, SYT11, PTPN20CP, ADAM21P1, HNRNPUL1, LRP11, RP11-64B16.2, DDIAS, CDK2AP2P2, PCDHGB5, REXO2, RP11-726G23.2, TSHZ3, AP000936.1, MICOS10P3, CLIP3, BCL9L, CHRM2, MTPN, UGCG, PLIN3, DSE, C11orf68, CSDC2

Transcription factor: FOSL1 (FOS like 1, AP-1 transcription factor subunit)
